Transcription factor: lin-52 (Protein lin-52)
Species: Caenorhabditis elegans
Database: TFLink, small- and large-scale evidence

Targets (1888):
aagr-3, aars-2, abce-1, abcf-1, abcf-2, abcf-3, abhd-11.2, abhd-12, abhd-14, abi-1, abtm-1, acdh-13, acdh-3, ace-4, acin-1, acl-1, acl-2, acl-6, acl-8, acs-13, acs-19, act-1, act-2, act-3, ada-2,
adal-1, adk-1, adpr-1, adr-1, agef-1, agl-1, agt-2, ahcy-1, ahsa-1, aip-1, aipl-1, air-1, air-2, aka-1, akap-17A, akir-1, alg-5, algn-10, algn-13, algn-5, algn-6, alh-1, alh-9, allo-1, aly-2,
aly-3, ama-1, aman-2, amx-3, angl-1, ani-1, ani-3, anmt-1, ant-1.1, apa-2, apb-1, apc-2, apg-1, app-1, aps-1, aps-2, aps-3, aqp-12, arf-6, ari-1.1, ari-1.4, arid-1, arl-8, arle-14, arp-1,
arp-11, arr-1, arx-2, arx-3, arx-4, arx-6, arx-7, asb-2, asg-1, asg-2, ash-2, aspm-1, atad-3, atf-4, atg-16.2, atg-18, atg-3, atg-4.1, atg-9, atg9, ath-1, athp-1, atl-1, atm-1, atp-2,
atp-3, atp-4, atp-5, attf-2, attf-3, attf-5, attf-6, atx-2, ave-1, baf-1, bag-1, bath-36, bath-38, bath-41, bath-42, bath-43, bath-5, bbs-1, bckd-1A, bcl-7, best-13, bir-1, bir-2, bli-4, bli-6,
blos-4, bmk-1, bmy-1, brc-1, brc-2, brd-1, bre-4, bris-1, btb-4, btf-1, bub-1, bub-3, C51G7.5, cah-1, calf-1, calu-2, cap-1, cap-2, capg-1, capg-2, car-1, cars-1, cas-1, cash-1, cav-1,
cav-2, cbp-1, ccar-1, ccch-3, ccdc-47, ccm-3, ccnk-1, cct-1, cct-2, cct-3, cct-4, cct-5, cct-6, cct-7, cct-8, cdc-14, cdc-48.1, cdc-48.2, cdc-6, cdc-7, cdc-73, cdgs-1, cdk-1, cdk-11.2, cdk-12,
cdk-2, cdk-5, cdk-7, cdk-8, cdk-9, cdkr-3, cdl-1, cdt-1, cdt-2, cebp-2, cec-2, cec-3, cec-5, ceclc-5, ced-10, ced-2, ceh-100, ceh-38, ceh-39, ceh-62, ceh-83, ceh-89, ceh-92, ceh-99, cel-1,
cept-2, cerk-1, cest-5.1, cey-2, cey-3, cey-4, cfim-1, cfim-2, cgh-1, chaf-1, chaf-2, chc-1, chch-3, chd-1, chd-3, chin-1, chk-1, chmp-7, chn-1, chup-1, cic-1, cisd-3.1, cisd-3.2, cit-1.1, cit-1.2,
cJTB-like, ckb-4, cki-2, cku-80, clec-104, clec-140, clec-196, clec-53, clec-87, clh-5, clic-1, clp-2, clp-8, clpp-1, cls-2, cls-3, clsp-1, clu-1, cmd-1, cmt-1, cnb-1, cnep-1, cnk-1, cnx-1, coa-3,
coa-5, cogc-2, cogc-4, cogc-6, cogc-8, coh-3, col-101, col-2, col-38, col-71, col-8, com-1, copa-1, copd-1, cope-1, copz-1, cor-1, cox-10, cox-11, cox-14, cox-4, cox-5A, cox-5B, cox-6B, cox-6C,
cpf-1, cpf-2, cpg-2, cpg-8, cpi-2, cpn-3, cpna-3, cpr-6, cpsf-1, cpsf-2, cpt-2, cra-1, crh-1, crh-2, cri-3, crld-1, crn-1, crt-1, csa-1, csc-1, csn-1, csn-3, ctf-4, ctf-8, ctns-1,
ctr-9, cts-1, cul-3, cul-4, cup-14, cup-2, cup-5, cus-2, cwc-15, cyb-1, cyb-3, cyc-1, cyc-2.1, cye-1, cyk-3, cyk-4, cyk-7, cyl-1, cyn-1, cyn-10, cyn-11, cyn-12, cyn-15, cyn-3, cyn-4,
cyn-7, cyn-8, cyp-25A4, cyy-1, czw-1, daao-1, dad-1, daf-10, daf-15, daf-18, daf-31, daf-41, dagl-2, dao-5, dars-1, daz-1, dbt-1, dcaf-1, dcap-1, dcap-2, dcn-1, dcr-1, dcs-1, ddb-1, ddi-1,
ddp-1, ddx-15, ddx-17, ddx-19, ddx-23, denn-4, dhc-1, dhfr-1, dhhc-11, dhhc-4, dhhc-7, dhod-1, dhs-1, dhs-11, dhs-13, dhs-2, did-2, disl-2, dkf-2, dlat-2, dlc-1, dld-1, dli-1, dlst-1, dna-2,
dnc-1, dnc-2, dnc-3, dnj-10, dnj-11, dnj-12, dnj-13, dnj-15, dnj-19, dnj-20, dnj-22, dnj-23, dnj-25, dnj-26, dnj-28, dnj-29, dnj-7, dnj-9, dnsn-1, dog-1, dohh-1, dot-1.1, dpf-3, dpff-1, dph-2,
dpl-1, dpm-3, dpy-26, dpy-30, drap-1, drp-1, drr-2, dscc-1, dsh-2, duo-1, duo-3, dus-2, dut-1, dvc-1, dxbp-1, dyf-3, eaf-1, ears-2, eas-1, eat-2, ech-2, ech-4, ech-5, ect-2, edc-4,
eea-1, eef-1A.1, eef-1B.2, eef-1G, eef-2, eel-1, efl-1, efr-3, eftu-2, egg-5, egl-17, egl-30, egl-45, egli-1, ego-2, egrh-2, ehbp-1, ehs-1, eif-1, eif-1.A, eif-2A, eif-2Bbeta, eif-2Bdelta, eif-2Bepsilon, eif-2beta,
eif-2Bgamma, eif-2gamma, eif-3.B, eif-3.C, eif-3.D, eif-3.E, eif-3.G, eif-3.H, eif-3.I, eif-3.J, eif-6, ekl-1, ekl-4, ekl-6, elb-1, elpc-4, emb-1, emb-27, emb-4, emb-5, emc-6, emr-1, enpl-1, ent-1, ent-2,
ent-6, enu-3.1, enu-3.2, enu-3.3, eor-1, eor-2, epg-4, epg-5, epg-6, epg-8, ept-1, erd-2.2, erfa-1, erfa-3, ergi-3, erh-1, eri-12, eri-3, eri-5, eri-6, eri-6/7, eri-7, erl-1, erm-1, erp-44.1,
ets-6, evl-14, evl-18, exo-1, exo-3, exoc-7, exoc-8, exos-2, exos-3, exos-4.1, exos-7, exos-8, exos-9, F45E12.5, fahd-1, fan-1, farl-11, fars-1, fau-1, fbxa-128, fbxa-141, fbxa-145, fbxa-184, fbxa-218, fbxa-24,
fbxa-26, fbxa-3, fbxa-43, fbxa-66, fbxa-90, fbxb-58, fbxb-85, fbxb-88, fbxc-14, fbxc-19, fbxc-23, fbxc-33, fbxc-39, fbxc-54, fcd-2, fce-2, fem-1, fem-2, fem-3, fezf-1, fib-1, figl-1, fipp-1, fipr-17, fkb-1,
fkb-6, fkb-7, flap-1, fld-1, fli-1, fncm-1, fnta-1, fog-1, frg-1, frm-1, frpr-14, ftt-2, fubl-1, fubl-2, fust-1, fzy-1, gad-1, gap-3, gars-1, gbas-1, gbf-1, gcc-1, gck-1, gck-2, gcn-1,
gcn-2, gcna-1, gcp-2.1, gcy-28, gei-14, gei-4, gei-6, gen-1, gex-2, gex-3, gfi-3, gfl-1, ggtb-1, gkow-1, glb-14, gld-3, glh-2, glp-4, glr-6, gly-10, gly-13, gly-7, gly-9, gmn-1, gmps-1,
gna-1, gob-1, golg-2, gon-14, gon-4, gpa-9, gpap-1, gpr-1, gpr-2, gras-1, grld-1, grp-1, gsa-1, gsp-2, gsr-1, gss-1, gst-30, gst-43, gtbp-1, gtsf-1, gut-2, gyg-2, hach-1, haf-1, haf-3,
haf-4, haf-6, hars-1, hasp-1, hat-1, hcf-1, hcp-1, hcp-2, hcp-3, hcp-4, hcp-6, hda-1, hda-6, hel-1, hex-3, hgap-2, hil-2, hil-4, him-1, him-10, him-14, him-17, him-6, hinf-1, hip-1,
hira-1, his-1, his-2, his-24, his-3, his-48, hlh-17, hmg-1.2, hmg-11, hmg-12, hmg-4, hmgr-1, hmgs-1, hop-1, hpo-18, hpo-2, hpo-29, hpo-32, hpo-35, hpo-40, hpo-8, hpo-9, hpr-17, hpr-9, hrpa-1,
hrpf-1, hrpf-2, hrpk-1, hrpl-1, hrpr-1, hrpu-1, hrpu-2, hsd-2, hsp-1, hsp-110, hsp-16.2, hsp-16.41, hsp-4, hsp-6, hsp-60, hsp-90, hsr-9, hst-1, hst-2, hst-6, htz-1, hum-2, hus-1, hut-1, hxk-2,
hxk-3, hyl-1, hyls-1, icd-1, icd-2, icln-1, icp-1, idh-1, idh-2, idhg-1, ife-3, ife-5, ifet-1, iff-1, iff-2, iffb-1, ifg-1, ift-139, ift-43, ify-1, ile-1, ile-2, ilkp-1, ima-1, ima-2,
ima-3, imb-1, imb-2, imb-3, immp-1, imp-2, impt-1, inf-1, ing-3, ins-21, ins-39, ints-1, ints-11, ints-2, ints-3, ints-4, ints-5, ints-6, ints-9, inx-22, ipla-1, ippk-1, ire-1, irk-3, islo-1,
isp-1, isw-1, isy-1, itsn-1, ivns-1, ivph-3, jhdm-1, jmjc-1, jmjd-1.2, jmjd-4, jtr-1, kars-1, kbp-1, kbp-3, kbp-4, kbp-5, kel-3, kin-10, kin-14, kin-4, kle-2, klp-15, klp-16, klp-18, klp-19,
knl-1, knl-3, krr-1, kup-1, kxd-1, larp-1, larp-5, lbp-4, ldp-1, lea-1, lem-2, lem-3, lem-4, lep-2, let-391, let-418, let-49, let-504, let-630, let-711, let-754, let-858, let-92, lex-1, lgg-3,
lig-1, lig-4, lin-12, lin-13, lin-15B, lin-23, lin-25, lin-29, lin-35, lin-36, lin-38, lin-44, lin-46, lin-5, lin-52, lin-53, lin-54, lin-61, lin-7, lin-9, lir-2, lmtr-3, lmtr-5, lnp-1, lonp-1,
lpd-2, lpd-3, lpd-6, lpd-7, lpd-9, lron-10, lsd-1, lsm-1, lsm-4, lsm-5, lsm-7, lst-4, lst-5, lst-6, lsy-12, lsy-13, lsy-2, maa-1, madf-11, madf-8, maea-1, mafr-1, mag-1, magu-1, mai-2,
mak-2, malt-1, mam-2, marb-1, mars-1, mask-1, mat-1, math-33, mau-2, mbd-2, mbf-1, mboa-6, mbtr-1, mca-3, mccc-1, mcd-1, mcm-10, mcm-2, mcm-3, mcm-4, mcm-5, mcm-6, mcm-7, mdf-1, mdf-2,
mdh-1, mdh-2, mdt-18, mdt-19, mdt-22, mdt-26, mdt-6, mec-6, mei-1, mek-5, mekk-3, mel-28, mel-32, mel-46, memb-2, men-1, mep-1, mes-2, mes-4, mes-6, mesp-1, metl-1, metl-17, metl-2, metl-6,
metr-1, mev-1, mex-1, mff-2, mib-1, mics-1, micu-1, mif-1, mif-3, mig-22, mig-5, miro-1, mis-12, misc-1, mix-1, mlc-5, mlcd-1, mlh-1, mob-4, mog-3, mog-4, mog-5, mogs-1, mppa-1, mppb-1,
mpst-1, mpz-5, mrck-1, mre-11, mrg-1, mrp-5, mrpl-1, mrpl-11, mrpl-12, mrpl-15, mrpl-16, mrpl-2, mrpl-28, mrpl-35, mrpl-36, mrpl-37, mrpl-38, mrpl-39, mrpl-40, mrpl-44, mrpl-45, mrpl-47, mrpl-49, mrpl-55, mrps-12,
mrps-15, mrps-16, mrps-17, mrps-18A, mrps-18B, mrps-18C, mrps-21, mrps-23, mrps-24, mrps-25, mrps-28, mrps-34, mrps-35, mrps-6, mrps-7, mrps-9, mrrf-1, mrs-2, mrt-2, msh-2, msh-5, mtcu-2, mtm-9, mtr-4, mtss-1,
mtx-1, mus-101, mus-81, mut-15, mut-16, mut-7, mxl-2, mys-1, mys-4, mzt-1, nap-1, nars-1, nas-36, nasp-1, nasp-2, natb-1, natc-1, nath-10, nbet-1, ncap-1, ncbp-1, ncbp-2, ndc-80, ndk-1, nduf-2.2,
nduf-6, nduf-7, nduf-9, ndx-4, ndx-6, ned-8, nefr-1, nemp-1, nep-26, nfi-1, nfx-1, nfyc-1, nhl-2, nhr-101, nhr-47, nhr-48, nhr-66, nhr-78, nhr-85, nhx-5, nhx-8, nifk-1, nit-1, nkcc-1, nlp-4,
nmad-1, nmat-2, nmt-1, noca-1, nog-1, nol-10, nol-14, nol-58, nol-6, nola-3, nono-1, nop-1, nos-3, npp-1, npp-10, npp-11, npp-12, npp-13, npp-14, npp-15, npp-16, npp-18, npp-19, npp-2, npp-20,
npp-21, npp-22, npp-23, npp-24, npp-3, npp-5, npp-6, npp-7, npp-8, npp-9, npr-30, nprt-1, nra-2, nrd-1, nrde-2, nrde-4, nsf-1, nspc-17, nst-1, nstp-10, nstp-5, nsun-1, nsun-4, nsun-5, ntl-11,
nuaf-1, nubp-1, nucb-1, nud-1, nuo-1, nuo-2, nuo-3, nuo-6, nurf-1, nxf-1, nxt-1, nyn-1, nyn-2, odr-4, old-1, ooc-5, orc-1, orc-3, orc-4, orc-5, ostb-1, ostd-1, ostf-4, oxi-1, oxy-5,
paa-1, pab-1, pabp-2, pafo-1, pak-2, pals-22, pals-27, panl-3, paqr-1, par-1, par-2, par-3, par-5, parp-1, pars-2, pas-1, pas-2, pas-3, pas-4, pas-5, pas-6, pas-7, pash-1, patr-1, pbrm-1,
pbs-1, pbs-2, pbs-3, pbs-4, pbs-7, pcaf-1, pch-2, pcmd-1, pcn-1, pcyt-2.1, pde-12, pde-2, pdhb-1, pdhk-2, pdi-3, pdi-6, pdp-1, pdr-1, perm-3, perm-5, pes-5, pes-9, pfd-1, pfd-3, pfd-5,
pfd-6, pfs-2, pgam-5, pgk-1, phb-1, phb-2, phf-10, phf-14, phf-15, phm-2, pid-3, pif-1, pig-1, piga-1, pigb-1, pigm-1, piit-1, pinn-1, pis-1, pisy-1, pix-1, plc-4, plk-1, plp-1, plpp-1.1,
plrg-1, pmp-3, pnn-1, pola-1, pole-1, pole-4, polh-1, polk-1, polq-1, pop-1, popl-7, pot-1, ppfr-1, ppfr-2, ppfr-4, ppgn-1, pph-4.1, pph-4.2, pph-5, ppk-3, ppm-1.A, ppm-1.D, ppm-1.G, ppm-1.H, ppm-2,
pptr-1, pptr-2, pqbp-1.1, pqn-20, pqn-21, pqn-27, pqn-41, pqn-51, pqn-53, pqn-59, pqn-68, pqn-80, praf-3, prcc-1, prde-1, prdh-1, pri-1, pri-2, prmt-1, prmt-9, pro-1, pro-3, prom-1, prp-17, prp-19,
prp-21, prp-31, prp-4, prp-6, prp-8, prpf-4, prx-19, psf-1, psf-2, psf-3, pstk-1, ptp-1, puf-12, puf-9, pus-1, pvf-1, pygl-1, qars-1, rab-1, rab-11.1, rab-18, rab-39, rab-5, rab-7, rab-8,
rack-1, rad-23, rad-50, rad-51, rad-54.L, rad-54.L2, rad-8, rae-1, ragc-1, ral-1, ran-1, ran-3, ran-5, rbbp-5, rbc-2, rbd-1, rbg-2, rbg-3, rbm-12, rbm-25, rbm-28, rbm-3.1, rbm-3.2, rbm-39, rbm-42,
rbm-5, rbm-7, rbmx-2, rbpl-1, rbx-1, rbx-2, rcor-1, rcq-5, rde-1, rde-10, rde-12, rde-2, rde-3, rde-4, rde-8, rec-1, rei-1, reps-1, rer-1, rfc-1, rfc-2, rfc-4, rfl-1, rfp-1, rft-2,
rfth-1, rga-4, rga-8, rgr-1, rgs-5, rha-1, rha-2, rheb-1, rib-2, ribo-1, ric-19, ric-8, ril-1, rilp-1, riok-2, rme-8, rmh-1, rmh-2, rnf-1, rnf-121, rnh-2, rnp-5, rnp-6, rnp-8, rnr-1,
rod-1, rom-4, rom-5, romo-1, rpa-1, rpa-2, rpac-19, rpb-11, rpb-12, rpb-3, rpb-5, rpb-6, rpb-7, rpb-8, rpc-1, rpia-1, rpl-10a, rpl-10L, rpl-11.1, rpl-11.2, rpl-12, rpl-13, rpl-14, rpl-15, rpl-17,
rpl-18, rpl-18A, rpl-19, rpl-22, rpl-23, rpl-23A.2, rpl-24, rpl-26, rpl-28, rpl-29, rpl-3, rpl-30, rpl-31, rpl-32, rpl-34, rpl-35, rpl-35A, rpl-36, rpl-36A, rpl-37A, rpl-38, rpl-39, rpl-4, rpl-41.2, rpl-5,
rpl-6, rpl-7, rpl-7A, rpl-8, rpl-9, rplp-0, rplp-2.2, rpn-1, rpn-11, rpn-12, rpn-13, rpn-2, rpn-3, rpn-5, rpn-6.1, rpn-6.2, rpn-7, rpn-8, rpn-9, rpoa-1, rpoa-12, rpoa-2, rps-10, rps-11, rps-12,
rps-13, rps-14, rps-15, rps-15A, rps-17, rps-18, rps-19, rps-2, rps-20, rps-21, rps-23, rps-24, rps-25, rps-26, rps-27, rps-27A, rps-28, rps-29, rps-3, rps-3A, rps-4, rps-5, rps-6, rps-7, rps-8,
rps-9, rpsa-1, rpt-1, rpt-2, rpt-3, rpt-4, rpt-5, rpt-6, rrf-2, rrf-3, rrp-1, rrsr-1, rsa-1, rsa-2, rsl-24D1, rsp-1, rsp-2, rsp-3, rsp-5, rsp-6, rsp-7, rsp-8, rsr-1, rtcb-1, rtfo-1,
ruvb-1, ruvb-2, sacm-1L, sam-4, sams-3, san-1, saps-1, sar-1, sars-2, sart-3, sas-4, sas-5, sas-6, sas-7, scbp-2, scc-1, scc-2, scc-3, sco-1, scyl-1, sdc-1, sdc-3, sdha-1, sdhd-1, sds-22,
sdz-1, sdz-35, sec-12, sec-23, sec-24.1, sec-3, sec-31, sec-61.A, sec-61.B, sec-61.G, seip-1, sel-1, sel-10, sel-5, sel-9, sep-1, serp-1.1, set-16, set-17, set-2, set-21, set-26, set-4, set-9, sftb-1,
sftb-2, sftd-3, sgo-1, sid-1, simr-1, sin-3, sip-1, sir-2.1, ska-1, ska-3, skih-2, skn-1, skpt-1, skr-16, skr-17, skr-18, slc-25A32, slc-25A42, slc-30A5, slc-30A9, sld-2, slrp-1, sly-1, smc-3, smc-4,
smc-5, smc-6, smg-1, smg-2, smg-5, smg-8, smgl-1, smgl-2, smn-1, smo-1, smr-1, sms-2, smu-1, smu-2, sna-2, snap-1, snb-1, snf-6, snfc-5, snpc-1.1, snpc-1.2, snpc-3.4, snpc-4, snpn-1, snr-1,
snr-2, snr-3, snr-6, snr-7, snt-2, snu-66, snx-13, snx-3, sod-1, sod-2, sop-2, sop-3, spas-1, spat-1, spat-2, spcs-1, spcs-2, spd-1, spd-2, spd-5, spdl-1, spe-39, spe-41, spe-48, spe-6,
spg-7, spk-1, spn-4, spo-11, spr-1, spr-2, spt-16, sptf-3, sqd-1, sqv-3, sqv-4, sqv-6, src-1, srd-4, sre-18, sre-40, srg-36, srg-53, srh-16, srh-170, srh-89, sri-5, SRP54, srpa-68, srpa-72,
srr-10, srx-93, ssb-1, ssup-72, stc-1, sti-1, stip-1, stl-1, str-225, strl-1, strm-1, stt-3, such-1, sucl-2, suds-3, sup-1, sup-35, sup-36, sup-46, supr-1, sur-2, sut-1, swd-2.2, swp-1, sws-1,
swsn-2.2, swsn-3, swsn-4, swsn-6, swsn-9, syf-1, syf-2, sym-4, symk-1, syp-1, syp-3, sys-1, szy-20, szy-4, taap-1, tads-1, taf-10, taf-11.3, taf-12, taf-3, taf-4, taf-6.1, taf-6.2, taf-8, tag-266,
tag-267, tag-280, tag-281, tag-30, tag-322, tag-340, tag-342, tag-353, tag-51, tag-52, tag-77, tam-1, tasp-1, tat-3, tat-4, tba-2, tbb-1, tbc-14, tbc-20, tbc-3, tbc-9, tbcd-1, tbck-1, tbg-1, tbx-8,
tcab-1, tcer-1, tdp-1, teg-1, teg-4, tent-5, tfg-1, tftc-1, thoc-3, thoc-5, thoc-7, tiar-1, tiar-2, tim-1, timm-17B.1, timm-23, tin-13, tin-9.1, tin-9.2, tipn-1, tir-1, tkt-1, tlf-1, tmbi-4, tmed-1,
tmed-10, tmed-3, tmed-4, tmem-107, tns-1, toc-1, toe-1, toe-2, tofu-1, tofu-2, tofu-5, tofu-6, tofu-7, tol-1, tomm-20, tomm-40, top-2, tos-1, tost-1, tpp-2, trap-2, trap-3, tre-1, trm-1, trm-2A,
trpp-10, trpp-5, trpp-6, trpp-9, trr-1, try-5, tsen-34, tsfm-1, tsn-1, tsp-19, ttb-1, ttc-37, ttc-4, ttc-7, ttll-4, tub-2, tufm-1, tufm-2, txdc-9, tyms-1, uaf-2, uba-2, uba-5, ubc-12, ubc-18,
ubc-19, ubc-20, ubc-3, ubc-6, ubc-7, ubc-9, ubh-4, ubl-5, ubq-2, ubql-1, ubr-4, ubr-5, ubxn-1, ubxn-2, ubxn-4, ubxn-6, ucp-4, ucr-1, ucr-2.1, ucr-2.3, uev-1, ufc-1, ufd-2, ufd-3, uggt-1,
ugt-12, ugt-64, ulp-2, ulp-5, umps-1, unc-103, unc-112, unc-40, unc-45, unc-50, unc-59, unc-61, unc-69, unc-85, ung-1, upp-1, uri-1, urm-1, usip-1, usp-14, usp-3, usp-39, usp-46, usp-48, usp-5,
usp-50, utp-20, uvs-1, vab-10, vacl-14, vamp-8, vars-1, vdac-1, vha-1, vha-10, vha-13, vha-15, vha-16, vha-19, vha-8, vha-9, vig-1, viln-1, vnut-1, vps-15, vps-2, vps-24, vps-25, vps-26, vps-28,
vps-32.1, vps-33.1, vps-35, vps-37, vps-39, vps-4, vps-50, vps-51, vps-60, vrk-1, vrp-1, wago-4, wah-1, wapl-1, wdfy-2, wdr-20, wdr-46, wdr-48, wdr-5.3, wdr-60, wee-1.3, wht-3, wht-7, wip-1, wrb-1,
wrm-1, wve-1, wwp-1, xbp-1, xnd-1, xnp-1, xpa-1, xpb-1, xpo-1, xpo-2, xrep-4, Y54G9A.7, Y73E7A.6, Y74C10AM.1, ymel-1, zen-4, zfp-2, zhit-1, zhit-3, zhp-2, zig-11, zip-2, zip-4, zipt-1, zipt-11,
zipt-2.4, zipt-9, znf-207, znf-598, ztf-17, ztf-18, ztf-28, ztf-3, ztf-7, zwl-1, zyg-1, zyg-8, zyg-9
